TRAPPIII protein complex
Xenopus tropicalis, Gene Ontology annotations

A complex that functions in anterograde transport at the Golgi and also regulates autophagy. In yeast it includes at least the following subunits: Bet3 (as homodimer), Bet5, Trs20, Trs23, Trs31, Trs33, Trs85. TRAPPIII may include further, as yet undescribed, proteins.

Identifier: GO:1990072
Parent terms: is a TRAPP complex; part of Golgi apparatus
Aspect: cellular component
Evidence codes: IBA biological aspect of ancestor

Genes annotated directly (3):
- trappc13 (trafficking protein particle complex subunit 13): part of, IBA
- trappc5 (trafficking protein particle complex subunit 5): part of, IBA
- trappc8 (trafficking protein particle complex subunit 8): part of, IBA
